O-methyltransferase activity
Candida tropicalis MYA-3404, Gene Ontology annotations

Catalysis of the transfer of a methyl group to the oxygen atom of an acceptor molecule.

Identifier: GO:0008171
Parent terms: is a methyltransferase activity
Child terms with annotated genes: carboxyl-O-methyltransferase activity (2)
Aspect: molecular function
Evidence codes: IEA electronic annotation

Genes annotated directly (1):
- CTRG_04975 (uncharacterized protein): enables, IEA

Further genes annotated to more specific terms (2):
CTRG_02976, CTRG_02977
